# Macrophage, Ovary

Organism: Homo sapiens
Source: CellMarker 2.0
Tissue: Ovary
Condition: normal

Marker genes (2):
- CD40 (CD40 molecule): experiment (PMID 32060492)
- CD86 (CD86 molecule): experiment (PMID 32060492)

Cell Ontology: CL:0000235
Papers: Rapid identification of human mast cell degranulation regulators using functional genomics coupled to high-resolution confocal microscopy. Nature protocols 2020 (PMID 32060492)
